Organism: Homo sapiens
Source: Harmonizome dataset GWASdb SNP-Disease Associations
Set type: disease
Association: gene-disease associations by manual GWAS curation
Measurement: genetic association by data aggregation from genome-wide association and other genetic association studies

Genes (608):
UNC13A C9orf72 SUSD2 KRT18P55 KIFAP3 MOB3B TIAM1 ST3GAL3 KIAA0040 ANKRD29 CENPV SARM1 ARAP2 KIAA0513 STK36 NRXN1 SUN3 LAMA3 SCN8A ARHGEF2 C7orf57 TRIM27 IFRD1 CNTNAP2 ITPR2
DAB1 NXPH1 ATXN1 SELL FMN2 IFT74 PTPRF KDM4A ZFP64 CNOT2 SUSD1 NRXN3 PHC1 SHROOM3 CPNE4 PCSK5 SLC71A2 FAM149A CNTN4 THSD7A MORN2 SLC39A11 DISC1 ANKS1B NT5C1A
CSGALNACT1 SPAM1 LIPC FHDC1 OPRD1 LOC100652824 CHAMP1 IFI44L CEP44 TAFA5 PKD1L1 DDX31 ABTB3 SLC25A26 SRGAP3 TMEM132C PCSK6 CRHBP PAK4 TAFA4 GRIN2B MGLL TACC2 TLR10 PIGL
CDC42BPA FARP1 ALLC GPC6 DNM1L SOX5 LRPPRC CD1E ARSG PDE4B PTPRN2 LOC100652894 SUGCT CDH13 MIS18A UPF2 DCHS1 TCEA1 ABAT HABP2 DEPDC5 KLHL29 CYRIA RNF14 MED17
RBFOX1 ERC1 IQGAP2 OSBP2 OPCML AGBL4 CABIN1 SH3TC2 MAN2A1 POF1B SLCO4A1 NRF1 ZBTB38 KCNQ1 NKRF TMEM132D LOC728392 MAP3K20 GRK3 NAMPT FBXO8 ROBO3 PAX7 RBMS2 DSCAM
GRIK2 TEK ZNF385B AGAP1 TLR1 ERICH5 MGAM FAM13B STX17 EXO1 MPZL1 TMEM91 GNG7 ATP2C2 CNTN5 SGMS1 HCG26 GMDS MAOB PCNX1 LTBP2 TRPM1 ZDHHC23 TRMT2B C2CD2
REPS2 SUSD3 ZNF382 IGBP1 SYTL4 RORA IL1RAPL2 RAB3C CDKAL1 CHCHD3 NLGN4X DMD GLRA2 RAB9A KLHL4 TMTC2 BARD1 CCL25 FGF1 TUBB LOC400958 ACOT9 CAPN9 NELL1 HS3ST4
KCTD8 ZNF185 VCAN IQCJ CADM2 GRIA3 NRK FER CREB5 SSTR5 CALN1 SLC35F3 FHOD3 NSMAF ATP6V0D2 CAPN13 TNPO3 ZNF839 FRMPD4 EPCIP NAALADL2 LOC100533997 SLC2A13 SSBP3 ASPH
KLF8 KALRN TGOLN2 BEX5 PDLIM5 GLI2 PRPS2 THTPA APOO RNGTT ADARB2 NHSL1 AKAP7 LINGO2 ATXN7L1 TBL1X ZNF271P OR8G5 ZNF414 GDPD2 ALAS2 PASD1 EYA1 PLGRKT MAPK1
FGF13 ALK FAM13A ACYP2 FGF12 GNAT2 COL14A1 WDFY3 STAC PLXNA2 DIAPH2 RTN4R SNRPD3 PRKX CCDC3 SLIT3 NKAIN2 TULP4 GLT8D2 TTC29 WWP2 MACROD2 IQGAP1 SHROOM4 AKAP12
IGSF1 LRP1B MYH11 ARHGAP8 SGPP2 PCDHGB4 PCDHGA11 ERG UNC13C TP63 CENPF LRRFIP1 JARID2 ZNF423 ERGIC1 LURAP1L GUCY2EP ROBO2 ANXA5 OR1E2 LARGE1 GLS2 EFHC2 DHRS3 TMEM200A
LRIG1 IL1A KSR2 SLC9A8 ZMAT1 OGT GABRA3 ZSCAN30 NALCN APP INSR OPRM1 MAGEA11 ADAMTS14 GABBR2 BBS9 CAST SORBS2 PCDH15 PRKN DPYD FAM133A STARD8 PPP1R16B BCL6
TMPRSS13 CSMD1 KCNMA1 NALF1 CAPZA1 DPF3 PLCB1 PTCHD1-AS CACNA2D3 KLHL15 GRM7 SNTG2 GUCD1 SYTL3 LOC100128714 GXYLT2 MIR4500HG SEPTIN6 LOC100506272 KDM5A BNC2 KDM4B TAFA1 EVC2 BTBD16
RAPGEF5 CTNNA3 CACNA2D4 STAG2 DTNA ADCYAP1R1 CC2D2A HYCC1 IGFN1 SLC38A1 CXorf58 LOC100507662 SEZ6L ABCA9 APOOL TBXT LOC285692 IL36B GRM3 GLIS3 NEO1 OSBPL1A MXRA5 TVP23C-CDRT4 NTRK3
KCNE1 RTF2 MYO1D KCNIP4 TVP23C INS-IGF2 NKAP MAP3K21 FREM3 ENDOD1 CAMK1D CELF4 FRS2 ZNF804B METTL24 C6orf58 FMN1 RBKS COQ8B PGCKA1 IPPK AWAT2 IL1RAPL1 LAMP2 ABCA13
CDH12 KCNMB1 TRIM2 IQCE SDK1 OLFM3 ADAMTS20 PREX1 CLEC2A MIDEAS CCSER1 MYO1F COL7A1 KL PRKAG2 IRAK3 PLEKHG6 ANKS4B PTPRT ADH7 SGCZ PLA2G4E RAB40B TGIF1 SPAG16
HNF1B WWOX SEPTIN9 PARVB SH3KBP1 NEIL3 CDK13 MAP3K15 FHIT ZFPM2 ZHX2 NPLOC4 CREB3L2 COBLL1 PPP1R14C HECW1 ATP6V1E2 SNX29 TANGO6 PHF21A SLC6A1 PPP1R12B RAMP3 GAS6 COL4A6
GRIK4 AVEN GALNTL6 DCC MYO10 LOC100128554 RGS6 SYNJ2 MED16 PRKCA SRRM4 LINC00545 PRKCQ SYNE3 MYO18B PALM2AKAP2 PXDNL RXRA ABCC4 KCNN3 TTC3 NPTXR LUZP2 UPB1 NCKAP5
MALRD1 TIPARP CD1A MTUS2 ADGRF5 INAVA ZNF652 ORC5 GRIP1 SORCS2 EDA UBR3 NAV2 SLC24A2 KIF13B MKLN1 PLA2G12B PTPRD ASIC2 GALNT17 CSRP1 AK8 BLK ARHGEF3 VSNL1
ACOXL LDLRAD4 TNMD JPH3 NUB1 COL28A1 RPS6KA6 FMR1NB LINC01121 TRIM44 SLC35C1 PALD1 LRGUK HDAC4 CAPG CTIF SLC6A5 TNIK PIWIL4 ADNP2 GFRA1 ANO1 TENM2 VASH2 SPATA22
DAOA-AS1 KCNMB3 PBX1 RPL39 COLEC12 MDGA2 CCDC73 CDH23 STAP1 PPP2R2C DHX35 FNDC3A LOC100129636 KRT4 GRM8 ZDHHC13 ADCY2 NAV3 HTR2A PCDH19 RAPGEF4 MID1 RIMBP2 ENOSF1 SYN1
COL27A1 SHROOM2 ZBTB20 RAPGEF2 RNF17 GALNT15 DPH6 BABAM2 CEP104 TMTC1 PRLR GALNT2 ARHGEF37 TANC1 CTNND2 HMCN2 ADORA1 GPC4 GPR176 MRTFB FTO FNBP1 LASP1 COL19A1 COL4A2
DOCK8 CCDC162P DCUN1D2 ENTREP2 ERBB4 LOC100506023 GNA14 PRDM16 ZNF724 CIMIP2C MTHFD1L GRID2 CD99L2 MAST4 HLA-DOA CNTN6 APBB2 SATL1 DTD1 SUN1 RPF2 HDAC8 OR2J3 ARNT2 WDFY2
UNQ6494 SGSM1 ATP1A4 SPTLC3 RAP1GAP2 TLE2 RNF126 TENM1 NEK2 DCLK1 NOL4L ERICH6B BANK1 RNF122 TLR8 PLEKHA7 CDH4 PDZD2 SPATA16 IQSEC2 SAMD5 FER1L6-AS1 RGS9BP FAM194C NPR3
RBFOX3 PTCHD1 ATP2B3 AGBL1 PACRG ASPA PFKP PLXDC2

Gene list: amyotrophic lateral sclerosis
A degenerative disorder affecting upper MOTOR NEURONS in the brain and lower motor neurons in the brain stem and SPINAL CORD. Disease onset is usually after the age of 50 and the process is usually fatal within 3 to 6 years. Clinical manifestations include progressive weakness, atrophy, FASCICULATION, hyperreflexia, DYSARTHRIA, dysphagia, and eventual paralysis of respiratory function. Pathologic features include the replacement of motor neurons with fibrous ASTROCYTES and atrophy of anterior SPINAL NERVE ROOTS and corticospinal tracts (MeSH).. An autosomal dominant inherited form of amyloidosis.|A degenerative disorder affecting upper MOTOR NEURONS in the brain and lower motor neurons in the brain stem and SPINAL CORD. Disease onset is usually after the age of 50 and the process is usually fatal within 3 to 6 years. Clinical manifestations include progressive weakness, atrophy, FASCICULATION, hyperreflexia, DYSARTHRIA, dysphagia, and eventual paralysis of respiratory function. Pathologic features include the replacement of motor neurons with fibrous ASTROCYTES and atrophy of anterior SPINAL NERVE ROOTS and corticospinal tracts. (From Adams et al., Principles of Neurology, 6th ed, pp1089-94) (Experimental Factor Ontology, EFO_0000253)
Link: http://jjwanglab.org/gwasdb/gwasdb2/gwasdb2/go_trait/DOID:332
